ZBTB39 (zinc finger and BTB domain containing 39)
Homo sapiens, ChEA3 tissue library, skin

Content: genes co-expressed with the factor in samples of this tissue

Co-expressed genes (300):
VANGL2, CCNJ, NAP1L2, HESX1, AUTS2, PPM1B, HNRNPA0, KDM2B, LSM14A, AK4, SRSF2, H3-3A, PANK1, P2RY1, ZNF711, MBTD1, YTHDC1, GPR27, CYYR1, SINHCAF, JARID2, UBE4B, SIAH1, YTHDF1, KIF21A,
CLCN4, SMARCA5, XK, BCL9, STK26, YTHDF2, TSPAN13, ADSS2, MIER3, PTMA, HNRNPA3, PPP4R3A, OARD1, GRIP1, PUS7, UBP1, MEX3C, HEY2, CHD7, AXIN2, SRRM1, SPRY1, GJA1, HOMER1, MKRN1,
PARG, HNRNPK, CPSF6, CNOT6, TARDBP, CTDSPL2, FAM184A, STK24, TAF4, PUM1, NHLH2, RIMKLB, ZBTB18, E2F5, LDLRAD3, RAB6A, GIPC2, CRKL, CXADR, RBM12B, FGFBP3, GLCCI1, PREPL, BRWD3, ZNF418,
SFPQ, ZNF649, ANKRD46, SLC19A2, REEP1, PTPRD, STRBP, RTN3, FGFR2, GPBP1L1, RP5-862P8.2, SPIN4, TET3, MSL2, PAQR3, DLG5, RMND5A, ZNF204P, GCH1, MATR3, HIPK1, ZBTB6, ZNF217, SORD, PHF10,
CHSY1, CLINT1, PKIA, ATF7IP, RP11-569G9.7, CD9, CCDC117, ROBO1, CBX2, C2orf69, MMD, NPY1R, CNTNAP2, HMGN1, RALYL, GLB1L3, RAB14, GCA, ABHD17B, PLAAT1, RALA, CDX4, ZNF678, PROKR1, KBTBD8,
NUCKS1, SP4, TRIM24, UNG, HNRNPD, CD1A, SMARCAD1, CLDN8, SLC22A5, UBTD2, SOX21, ZNF273, LRRC8B, ID4, FAM135A, RASL11B, FEM1B, POLR2M, SLAIN1, SALL2, SRSF1, TMEM200C, ARHGEF35, TRIT1, GRHL2,
ARFGEF1, SEPHS1, FNBP1L, MAL2, GRPEL2, IGF2BP1, CDC37L1, PPP6C, COIL, GDPD2, PPP1R2, IPMK, PRSS16, RNF38, LBR, MAP4K3, PHYHIPL, SERBP1, OTUD1, SMG7, MTND5P26, C11orf71, LRRN1, CD2AP, CAMKV,
MRFAP1L1, UNC5CL, CD1E, TJP1, ZRANB2, FAM222B, SLC22A3, HNRNPA1, G3BP2, PCMTD1, RCOR2, USP6, CCL15-CCL14, ISOC1, LRIG2, OBI1, CH507-9B2.9, PANK3, DLG2, JADE3, SRPK1, RTN1, TCERG1, CLCN3, TMEM132B,
NMU, FZD3, TMPRSS11GP, KHDRBS1, MYB, CALB1, ZFAND6, APELA, SALL4, TUBB2B, ETV3, BCL11B, PHF21B, PCDHB10, TUSC1, NPTN, SMAD4, CCDC152, RPRD1B, NPY5R, NEBL, PPM1L, ZBTB14, OTUD7A, PCF11,
PPP1R14C, AFF1, BTC, CLEC2A, RAD23B, PCDHB4, DCP2, DNAJB6, FOXO1, SMIM13, EPHA7, TAFA4, RERGL, REST, ZBTB34, TMPPE, RP11-35D5.4, PSIP1, PDCD4, CLPX, CCNT1, RAB10, TRIM36, MEX3A, LRRC1,
MTATP6P26, NAP1L3, TUNAR, RPL22, NAB1, GID8, MAP4K5, SH3BP2, BPIFC, GATM, DDX18, ZIC2, MAT2B, HOOK1, KCTD8, ARGLU1, YTHDC2, PLEKHF2, CLDND1, HNRNPR, ACVR2B, PDZD4, GPC2, CA13, HTR2C,
SS18L1, SMNDC1, GALNT1, KLRF2, ZNF462, RP11-452N17.1, TRIM71, PRRC1, KIF5C, DCAF17, IL17RD, WNK3, ZC2HC1A, HAL, ARID3B, TRA2A, ZNF550, BMP7, ATXN7L3B, PAWR, ADD2, IKZF5, TNFRSF13C, KCNQ2, AADACL2
